Stickler Syndrome, Type I, Nonsyndromic Ocular
Rattus norvegicus, Rat Genome Database disease ontology annotations

Identifier: DOID:9006763
Synonyms: atypical Stickler Syndrome; Stickler Syndrome type I, predominantly ocular
Parent terms: is a Stickler syndrome; is a Hereditary Eye Diseases
Evidence codes: ISO sequence orthology

Genes annotated directly (1):
- Col2a1 (collagen type II alpha 1 chain): ISO from CTD; ISO from OMIM; ISO from ClinVar PMID:12429249
